OMECAMTIV MECARBIL
Homo sapiens, DGIdb

Targets (8):
- MYL7 (myosin light chain 7): activator; ChEMBL
- MYL2 (myosin light chain 2): activator; ChEMBL
- MYH7B (myosin heavy chain 7B): activator; ChEMBL
- MYH6 (myosin heavy chain 6): activator; ChEMBL
- MYL4 (myosin light chain 4): activator; ChEMBL
- MYBPC3 (myosin binding protein C3): TTD
- MYH7 (myosin heavy chain 7): activator; ChEMBL
- MYL3 (myosin light chain 3): activator; ChEMBL
